# TG(22:4(7Z,10Z,13Z,16Z)/22:4(7Z,10Z,13Z,16Z)/o-18:0)

Organism: Homo sapiens
Source: Harmonizome dataset HMDB Metabolites of Enzymes
Set type: metabolite
Association: protein-metabolite associations by manual literature curation
Measurement: association by literature curation

Genes (34):
APOA1 APOA4 APOA5 APOB APOC3 APOE CD36 CEL CES1 CETP CPT1A CPT1B CPT2 DGAT1 DGAT2 LIPA LIPC LIPE LIPF LIPG LPL MGLL MOGAT1 MOGAT2 MOGAT3
MTTP P4HB PLB1 PNLIP PNLIPRP1 PNLIPRP2 PNPLA3 PNPLA4 SLC27A1

Link: http://www.hmdb.ca/metabolites/HMDB54837
